# Small Lymphocytic Lymphoma

Organism: Homo sapiens
Source: DisGeNET, curated associations
Class: Neoplastic Process

Associated genes (10):
- POT1 (protection of telomeres 1): score 0.40; ORPHANET; 1 papers
- CCND1 (cyclin D1): score 0.37; ORPHANET; 0 papers
- TP53 (tumor protein p53): score 0.32; ORPHANET; 5 papers
- ATM (ATM serine/threonine kinase): score 0.31; ORPHANET; 1 papers
- IGHG1 (immunoglobulin heavy constant gamma 1 (G1m marker)): score 0.30; ORPHANET; 0 papers
- P2RX7 (purinergic receptor P2X 7): score 0.30; ORPHANET; 1 papers
- RPS15 (ribosomal protein S15): score 0.30; ORPHANET; 2 papers
- IKZF3 (IKAROS family zinc finger 3): score 0.30; ORPHANET; 1 papers
- IGHV3-21 (immunoglobulin heavy variable 3-21): score 0.30; ORPHANET; 4 papers
- ARL11 (ARF like GTPase 11): score 0.30; ORPHANET; 1 papers

UMLS: C0855095
